Organism: Mus musculus
Source: MSigDB 2026.2.Mm, GO molecular function

Members (12):
Apaf1, Atp2a3, Bcl10, Casp8, Casp8ap2, Ctsc, Ctsh, Ngf, Nkx3-1, Pycard, Rack1, Tnfrsf10b

Gene list: GOMF_PEPTIDASE_ACTIVATOR_ACTIVITY_INVOLVED_IN_APOPTOTIC_PROCESS
peptidase activator activity involved in apoptotic process
Exact source: GO:0016505
